Organism: Sus scrofa
Source: Gene Ontology annotations
Aspect: molecular function
Evidence codes: ISS sequence or structural similarity

Genes annotated directly (1):
- PPP1CB: enables, ISS

GO term: myosin phosphatase activity
Catalysis of the reaction: phosphomyosin + H2O = myosin + phosphate.
Identifier: GO:0017018
Synonyms: myosin phosphatase, intrinsic catalyst activity
Parent terms: is a protein serine/threonine phosphatase activity
